Organism: Homo sapiens
Source: DISEASES (Jensen lab), knowledge channel; confidence from 1 to 5

Genes annotated directly (1):
- GATA1 (GATA binding protein 1): confidence 5, MedlinePlus

Term: X-linked thrombocytopenia with beta-thalassemia
A hematopoietic system disease characterized by variable thrombocytopenia, hemolytic anemia, splenomegaly, and abnormalities in hemoglobin chain synthesis resulting in imbalance between the alpha and beta chains that has material basis in homozygous or hemizygous missense mutation in the DNA binding domain of the GATA1 gene on chromosome Xp11.23.
Identifier: DOID:0111767
Synonyms: beta-thalassemia-X-linked thrombocytopenia syndrome; thrombocytopenia, platelet dysfunction, hemolysis, and imbalanced globin synthesis; XLTT
Parent terms: is a X-linked recessive disease; is a beta thalassemia; is a thrombocytopenia; is a Hemolysis
